Organism: Mus musculus
Source: Mouse Genome Informatics, Mammalian Phenotype annotations of single-gene genotypes

Genes whose perturbation gives this phenotype (4):
- Gata5 (GATA binding protein 5): Gata5<tm1.2Nemr>/Gata5<tm1.2Nemr> PMID:21633169
- Tgfbr1 (transforming growth factor, beta receptor I): Tgfbr1<tm1.1Hcd>/Tgfbr1<+> PMID:24355923
- Tgfbr2 (transforming growth factor, beta receptor II): Tgfbr2<tm1.1Hcd>/Tgfbr2<+> PMID:24355923
- Tnf (tumor necrosis factor): Tnf<tm2Gkl>/Tnf<+> PMID:29618659

Further genes annotated to more specific terms (7):
- b2b1298Clo
- Thsd4 (thrombospondin, type I, domain containing 4)
- Tgfb2 (transforming growth factor, beta 2)
- Efemp2 (epidermal growth factor-containing fibulin-like extracellular matrix protein 2)
- Fbn1 (fibrillin 1)
- b2b370Clo
- Lox (lysyl oxidase)

Phenotype: abnormal aorta bulb morphology
any structural anomaly of the portion of the left ventricular outflow tract delineated by the sinotubular ridge superiorly and the bases of the valve leaflets inferiorly; it comprises the aortic sinuses, the aortic valve leaflets, the commissures, and the interleaflet triangles
Identifier: MP:0011572
Synonyms: abnormal aortic bulb morphology; abnormal aortic root morphology; abnormal bulb of aorta morphology; abnormal bulb of ascending aorta morphology; abnormal root of aorta morphology; abnormal supraaortic valve area morphology
Parent terms: is a abnormal ascending aorta morphology
Child terms with annotated genes: supravalvar aortic stenosis (3); abnormal aortic sinus morphology (2); dilated aorta bulb (4)
